# intellectual disability (part 2 of 3)

Organism: Homo sapiens
Source: Rat Genome Database disease ontology annotations
Further genes annotated only to more specific terms: 556
Evidence codes: EXP inferred from experiment; IAGP association of genotype and phenotype; IDA direct assay; ISO sequence orthology; ISS sequence or structural similarity

A specific developmental disorder that involves significant limitations both in mental functioning and in adaptive behavior such as communicating, taking care of him or herself, and social skills.

Genes annotated directly, continued:
- GABRG2: IAGP from ClinVar PMID:22539854; IAGP from ClinVar PMID:23708187; IAGP from ClinVar PMID:25741868
- GALC: IAGP from ClinVar; IAGP from ClinVar PMID:25741868
- GALNS: IAGP from ClinVar PMID:25741868
- GAMT: EXP from CTD PMID:15651030; IAGP from ClinVar; IAGP from ClinVar PMID:15108290; 2 more
- GAN: IAGP from ClinVar; IAGP from ClinVar PMID:30167849
- GATA3: IAGP from ClinVar; IAGP from ClinVar PMID:25741868
- GATA4: IAGP from ClinVar PMID:25741868
- GATA5: IAGP from ClinVar PMID:28492532
- GATAD2B: IAGP from ClinVar; IAGP from ClinVar PMID:23033978; IAGP from ClinVar PMID:25741868; 1 more
- GATM: IAGP from ClinVar PMID:25741868
- GBA2: IAGP from ClinVar PMID:23332916; IAGP from ClinVar PMID:25741868
- GCDH: IAGP from ClinVar PMID:25741868
- GDF11: IAGP from ClinVar PMID:25741868
- GDI1: IAGP from ClinVar PMID:25741868
- GET4: IAGP from ClinVar PMID:32395830
- GHSR: IAGP from ClinVar PMID:14715843
- GJA1: IAGP from ClinVar PMID:25741868
- GJB2: IAGP from ClinVar; IAGP from ClinVar PMID:10204859; IAGP from ClinVar PMID:10218527; 1 more
- GJC2: IAGP from ClinVar PMID:25741868
- GLB1: IAGP from ClinVar PMID:25741868
- GLDC: IAGP from ClinVar PMID:25741868
- GLI2: IAGP from ClinVar; IAGP from ClinVar PMID:25741868; IAGP from ClinVar PMID:28492532
- GLI3: IAGP from ClinVar; IAGP from ClinVar PMID:25741868
- GLS: IAGP from ClinVar PMID:25741868
- GLUD1: IAGP from ClinVar PMID:25741868
- GMPPB: IAGP from ClinVar PMID:23768512
- GNAO1: IAGP from ClinVar PMID:25741868
- GNAS: EXP from CTD PMID:11583302; IAGP from ClinVar PMID:10980525; IAGP from ClinVar PMID:11600516; 1 more
- GNB1: IAGP from ClinVar; IAGP from ClinVar PMID:19344873; IAGP from ClinVar PMID:24033266; 4 more
- GON4L: EXP from CTD PMID:21937992
- GPC3: IAGP from ClinVar PMID:25741868
- GPI: IAGP PMID:9856489
- GPRASP2: ISS from MouseDO
- GPT2: IAGP from ClinVar; IAGP from ClinVar PMID:25741868
- GRAMD1B: IAGP from ClinVar; IAGP from ClinVar PMID:30167849
- GREB1L (GREB1 like retinoic acid receptor coactivator): IAGP from ClinVar PMID:25741868
- GRIA1 (glutamate ionotropic receptor AMPA type subunit 1): IAGP from ClinVar PMID:23033978; IAGP from ClinVar PMID:25741868
- GRIA3: IAGP from ClinVar; IAGP from ClinVar PMID:25741868; IAGP from ClinVar PMID:28492532
- GRIA4: IAGP from ClinVar; IAGP from ClinVar PMID:12692178; IAGP from ClinVar PMID:25741868
- GRIK2: IAGP from ClinVar PMID:25741868; IAGP from ClinVar PMID:34375587
- GRIN1: IAGP from ClinVar; IAGP from ClinVar PMID:10201407; IAGP from ClinVar PMID:25167861; 2 more
- GRIN2A: IAGP from ClinVar; IAGP from ClinVar PMID:25741868; IAGP from ClinVar PMID:28492532
- GRIN2B: EXP from CTD PMID:20890276; IAGP from ClinVar; IAGP from ClinVar PMID:23160955; 3 more
- GRIN2D (glutamate ionotropic receptor NMDA type subunit 2D): IAGP from ClinVar PMID:25741868
- GRN: IAGP from ClinVar PMID:16862116
- GSK3B: IAGP from ClinVar PMID:25741868
- GTPBP2: IAGP from ClinVar PMID:25741868
- GTPBP3: IAGP from ClinVar; IAGP from ClinVar PMID:25434004
- GUSB: IAGP from ClinVar PMID:25741868
- H1-4: IAGP from ClinVar PMID:25741868
- H3-3A: IAGP from ClinVar; IAGP from ClinVar PMID:25741868
- H3-3B: IAGP from ClinVar; IAGP from ClinVar PMID:25741868; IAGP from ClinVar PMID:28492532; 1 more
- H3-4: EXP from CTD PMID:21937992
- H4C2: EXP from CTD PMID:21937992
- H4C3: EXP from CTD PMID:28920961
- HAAO: IAGP from ClinVar PMID:25741868
- HACE1: IAGP from ClinVar PMID:26424145
- HARS1: IAGP from ClinVar PMID:25741868
- HBB: IAGP from ClinVar PMID:11830454
- HCFC1: IAGP from ClinVar; IAGP from ClinVar PMID:24011988; IAGP from ClinVar PMID:25741868; 1 more
- HCN1: IAGP from ClinVar PMID:25741868; IAGP from ClinVar PMID:28492532
- HCN2: IAGP from ClinVar PMID:25741868
- HDAC4 (histone deacetylase 4): EXP from CTD PMID:20691407; IAGP from ClinVar; IAGP from ClinVar PMID:25741868
- HDAC8: IAGP from ClinVar PMID:21320778; IAGP from ClinVar PMID:25741868
- HECTD1: IAGP from ClinVar PMID:25741868
- HECW2 (HECT, C2 and WW domain containing E3 ubiquitin protein ligase 2): IAGP from ClinVar; IAGP from ClinVar PMID:25741868
- HERC1: IAGP from ClinVar; IAGP from ClinVar PMID:25741868; IAGP from ClinVar PMID:27108999; 1 more
- HERC2 (HECT and RLD domain containing E3 ubiquitin protein ligase 2): IAGP from ClinVar PMID:25741868; IAGP from ClinVar PMID:28492532
- HEXA (hexosaminidase subunit alpha): EXP from CTD PMID:21937992; IAGP from ClinVar PMID:25741868
- HEXB (hexosaminidase subunit beta): IAGP from ClinVar PMID:25741868
- HGSNAT: IAGP from ClinVar PMID:21910976; IAGP from ClinVar PMID:25741868
- HIVEP2: IAGP from ClinVar; IAGP from ClinVar PMID:12527760; IAGP from ClinVar PMID:25741868; 1 more
- HNMT: IAGP from ClinVar PMID:25741868
- HNRNPD: IAGP from ClinVar PMID:25741868
- HNRNPK: IAGP from ClinVar PMID:25741868
- HNRNPU: IAGP from ClinVar PMID:25741868
- HNRNPUL2-BSCL2: IAGP from ClinVar PMID:25741868
- HOOK1: IAGP from ClinVar PMID:25741868
- HOXA1: IAGP from ClinVar PMID:25741868
- HOXB1: IAGP from ClinVar PMID:25741868
- HPN (hepsin): IAGP PMID:35642741
- HPRT1: IAGP from ClinVar PMID:25741868
- HUWE1: IAGP from ClinVar; IAGP from ClinVar PMID:16700052; IAGP from ClinVar PMID:25741868
- HYCC1: EXP from CTD PMID:21937992
- IDH2: IAGP from ClinVar PMID:20171147
- IDS: IAGP from ClinVar PMID:10215411; IAGP from ClinVar PMID:25741868
- IFIH1: IAGP from ClinVar PMID:24686847; IAGP from ClinVar PMID:25620204; IAGP from ClinVar PMID:25741868
- IFT172: IAGP from ClinVar PMID:25741868
- IGF1R: IAGP from ClinVar; IAGP from ClinVar PMID:25741868; IAGP from ClinVar PMID:28492532
- IKZF1: IAGP from ClinVar PMID:25741868
- IL1RAPL1 (interleukin 1 receptor accessory protein like 1): IAGP from ClinVar; IAGP PMID:16470793; IAGP from ClinVar PMID:25167861; 1 more
- IL23R: IAGP from ClinVar PMID:25741868
- IMPA1 (inositol monophosphatase 1): IAGP PMID:26416544
- INO80: IAGP from ClinVar PMID:25741868
- INPP4A: EXP from CTD PMID:21937992; IAGP from ClinVar
- INPP5E: EXP from CTD PMID:19668215
- INPP5K: IAGP from ClinVar PMID:25741868
- IQSEC2: IAGP from ClinVar; IAGP from ClinVar PMID:20473311; IAGP from ClinVar PMID:21686261; 3 more
- IREB2: IAGP from ClinVar PMID:25741868
- IRF2BPL: IAGP from ClinVar; IAGP from ClinVar PMID:25741868
- ITGB3BP: IAGP from ClinVar PMID:25741868
- ITPR1: IAGP from ClinVar; IAGP from ClinVar PMID:12824425; IAGP from ClinVar PMID:25741868
- ITPR2 (inositol 1,4,5-trisphosphate receptor type 2): IAGP from ClinVar PMID:25741868
- ITSN1: IAGP from ClinVar PMID:19679353; IAGP from ClinVar PMID:25741868
- JAG1: IAGP from ClinVar PMID:25741868
- JAKMIP1: IAGP from ClinVar PMID:25741868
- JARID2: IAGP from ClinVar; IAGP from ClinVar PMID:25741868
- JMJD1C: IAGP from ClinVar PMID:22495311; IAGP from ClinVar PMID:25741868
- KANSL1: EXP from CTD PMID:22544363; IAGP from ClinVar; IAGP from ClinVar PMID:20301783; 3 more
- KANSL2: IAGP from ClinVar PMID:25741868
- KAT6A: IAGP from ClinVar; IAGP from ClinVar PMID:25728777; IAGP from ClinVar PMID:25741868
- KAT6B: IAGP from ClinVar; IAGP from ClinVar PMID:25741868
- KCNA2: EXP from CTD PMID:25751627; IAGP from ClinVar PMID:25741868
- KCNA3: IAGP from ClinVar PMID:25741868
- KCNB1: IAGP from ClinVar PMID:25741868
- KCND1: IAGP from ClinVar PMID:25741868
- KCND3: IAGP from ClinVar PMID:22457051; IAGP from ClinVar PMID:25741868
- KCNH1: IAGP from ClinVar PMID:25741868; IAGP from ClinVar PMID:28492532
- KCNJ1: IAGP from ClinVar PMID:10611379; IAGP from ClinVar PMID:11318951
- KCNJ10: IAGP from ClinVar PMID:21458570; IAGP from ClinVar PMID:24378235; IAGP from ClinVar PMID:25741868
- KCNJ2: IAGP from ClinVar PMID:16217063
- KCNMA1: IAGP from ClinVar; IAGP from ClinVar PMID:25741868; IAGP from ClinVar PMID:28492532
- KCNQ1: IAGP from ClinVar PMID:15466642
- KCNQ2: IAGP from ClinVar PMID:22275249; IAGP from ClinVar PMID:25741868; IAGP from ClinVar PMID:28492532
- KCNQ3 (potassium voltage-gated channel subfamily Q member 3): IAGP from ClinVar PMID:18354422; IAGP from ClinVar PMID:18625963; IAGP from ClinVar PMID:23020937; 2 more
- KCNQ5: IAGP from ClinVar; IAGP from ClinVar PMID:25741868; IAGP from ClinVar PMID:28492532
- KCNT1: IAGP from ClinVar; IAGP from ClinVar PMID:25741868; IAGP from ClinVar PMID:28492532
- KCNT2: IAGP from ClinVar PMID:25741868
- KCTD7: IAGP from ClinVar PMID:25060828; IAGP from ClinVar PMID:25741868; IAGP from ClinVar PMID:28492532
- KDM1A: IAGP from ClinVar PMID:25741868
- KDM3B: IAGP from ClinVar PMID:25741868
- KDM4B (lysine demethylase 4B): IAGP from ClinVar PMID:25741868; IAGP from ClinVar PMID:33232677
- KDM5A: EXP from CTD PMID:21937992; IAGP from ClinVar; IAGP from ClinVar PMID:25741868
- KDM5B: IAGP from ClinVar; IAGP from ClinVar PMID:25741868
- KDM5C: EXP from CTD PMID:21076407; IAGP from ClinVar; IAGP from ClinVar PMID:15586325; 3 more
- KDM6A (lysine demethylase 6A): IAGP from ClinVar; IAGP from ClinVar PMID:23076834; IAGP from ClinVar PMID:25741868; 1 more
- KDM6B: EXP from CTD PMID:21937992; IAGP from ClinVar; IAGP from ClinVar PMID:25741868
- KIAA0586: IAGP from ClinVar PMID:20301500; IAGP from ClinVar PMID:25741868
- KIF11: IAGP from ClinVar; IAGP from ClinVar PMID:22284827; IAGP from ClinVar PMID:25741868; 1 more
- KIF1A: IAGP from ClinVar; IAGP from ClinVar PMID:21376300; IAGP from ClinVar PMID:25265257; 2 more
- KIF1B: IAGP from ClinVar PMID:25741868
- KIF4A: IAGP from ClinVar PMID:24812067
- KIF5B: IAGP from ClinVar PMID:25741868
- KIF7: EXP from CTD PMID:21937992; IAGP from ClinVar; IAGP from ClinVar PMID:19666503; 2 more
- KIFBP: EXP from CTD PMID:15883926
- KIRREL3: IAGP from ClinVar PMID:25741868
- KLF7: IAGP from ClinVar PMID:17434132; IAGP from ClinVar PMID:25741868
- KLHL15: IAGP from ClinVar PMID:25741868
- KLHL20: IAGP from ClinVar PMID:25741868
- KLHL7: IAGP from ClinVar PMID:25741868
- KMT2A: IAGP from ClinVar; IAGP from ClinVar PMID:22795537; IAGP from ClinVar PMID:25741868; 1 more
- KMT2B: IAGP from ClinVar PMID:25741868
- KMT2C: IAGP from ClinVar; IAGP from ClinVar PMID:22726846; IAGP from ClinVar PMID:25741868
- KMT2D: IAGP from ClinVar; IAGP from ClinVar PMID:18414213; IAGP from ClinVar PMID:20711175; 4 more
- KMT2E: IAGP from ClinVar PMID:25741868
- KMT5B: IAGP from ClinVar; IAGP from ClinVar PMID:25363768; IAGP from ClinVar PMID:25741868
- KPNA7: IAGP from ClinVar PMID:24088041
- KPTN: IAGP from ClinVar PMID:24239382
- KRAS: IAGP from ClinVar PMID:16474405; IAGP PMID:17056636; IAGP from ClinVar PMID:25741868
- L1CAM: IAGP from ClinVar; IAGP from ClinVar PMID:10797421; IAGP from ClinVar PMID:25741868
- L2HGDH: EXP from CTD PMID:21937992
- LAMA1: EXP from CTD PMID:21937992; IAGP from ClinVar PMID:16199547; IAGP from ClinVar PMID:25741868
- LAMA2: IAGP from ClinVar PMID:18700894; IAGP from ClinVar PMID:25741868
- LAMB1 (laminin subunit beta 1): IAGP from ClinVar; IAGP from ClinVar PMID:25741868
- LAMC3: IAGP from ClinVar PMID:25741868; IAGP from ClinVar PMID:28492532
- LAMP2: IAGP from ClinVar; IAGP from ClinVar PMID:10972294; IAGP from ClinVar PMID:25741868
- LARP7: EXP from CTD PMID:21937992; IAGP from ClinVar; IAGP from ClinVar PMID:17576681; 1 more
- LAS1L: IAGP from ClinVar PMID:25741868
- LDLR: IAGP from ClinVar PMID:10338098; IAGP from ClinVar PMID:11668627
- LETM1: EXP from CTD PMID:14706454
- LGI1 (leucine rich glioma inactivated 1): IAGP from ClinVar PMID:25741868
- LHX2: IAGP from ClinVar PMID:25741868
- LINS1: EXP from CTD PMID:21937992; IAGP from ClinVar PMID:25741868; IAGP from ClinVar PMID:28492532
- LMBRD2: IAGP from ClinVar PMID:25741868
- LMTK3 (lemur tail kinase 3): IAGP from ClinVar PMID:25741868
- LOC101927919: IAGP from ClinVar PMID:24824130
- LOC126862609: IAGP from ClinVar PMID:25741868
- LOC129389624: IAGP from ClinVar PMID:24824130
- LOC129389625: IAGP from ClinVar PMID:24824130
- LOC129996711: IAGP from ClinVar PMID:25741868
- LOC129997069: IAGP from ClinVar PMID:24824130
- LONP1: IAGP from ClinVar PMID:25741868
- LOXHD1: IAGP from ClinVar PMID:24033266
- LRP2: IAGP from ClinVar PMID:25158045; IAGP from ClinVar PMID:25741868
- LRP4: IAGP from ClinVar; IAGP from ClinVar PMID:25741868
- LRP5: IAGP from ClinVar PMID:25741868
- LRPPRC: IAGP from ClinVar; IAGP from ClinVar PMID:25741868
- LRRC7: IAGP from ClinVar PMID:25741868
- LSR: IAGP from ClinVar PMID:25741868
- LTBP1: IAGP from ClinVar PMID:25741868
- LZTR1: IAGP from ClinVar PMID:24362817
- MAGEL2: IAGP from ClinVar; IAGP from ClinVar PMID:25473036; IAGP from ClinVar PMID:25741868; 1 more
- MAN1A1: IAGP from ClinVar PMID:24824130
- MAN1B1: EXP from CTD PMID:21937992; IAGP from ClinVar; IAGP from ClinVar PMID:24348268; 2 more
- MAN2B1: IAGP from ClinVar PMID:15035660; IAGP from ClinVar PMID:25741868
- MANBA: IAGP from ClinVar; IAGP from ClinVar PMID:18980795; IAGP from ClinVar PMID:25741868
- MAOA: IAGP from ClinVar; IAGP from ClinVar PMID:25741868
- MAP1B: IAGP from ClinVar PMID:25741868
- MAP2K1: IAGP from ClinVar PMID:17704260; IAGP from ClinVar PMID:25741868
- MAPK1: IAGP from ClinVar PMID:25741868
- MAPK8IP3 (mitogen-activated protein kinase 8 interacting protein 3): IAGP from ClinVar; IAGP from ClinVar PMID:25741868
- MAPT: IAGP from ClinVar; IAGP from ClinVar PMID:25741868
- MARK2: IAGP from ClinVar PMID:25741868
- MAST1: IAGP from ClinVar; IAGP from ClinVar PMID:25741868
- MAST3 (microtubule associated serine/threonine kinase 3): IAGP from ClinVar PMID:25741868
- MAU2: IAGP from ClinVar PMID:25741868
- MBD5: IAGP from ClinVar; IAGP from ClinVar PMID:23422940; IAGP from ClinVar PMID:25741868
- MBOAT7: IAGP from ClinVar; IAGP from ClinVar PMID:25741868
- MBTPS2: IAGP from ClinVar PMID:25741868
- MC4R: IAGP from ClinVar PMID:10199800
- MCC: EXP from CTD PMID:8071957
- MCPH1: IAGP from ClinVar PMID:25741868
- MECP2: EXP from CTD PMID:19921286; IAGP from ClinVar PMID:10508514; IAGP from ClinVar PMID:10577905; 9 more
- MED1: IAGP from ClinVar PMID:25741868
- MED12: IAGP from ClinVar; IAGP from ClinVar PMID:10405444; IAGP from ClinVar PMID:25741868; 3 more
- MED12L: IAGP from ClinVar; IAGP from ClinVar PMID:24985125
- MED13: IAGP from ClinVar; IAGP from ClinVar PMID:25741868
- MED13L: EXP from CTD PMID:21937992; IAGP from ClinVar; IAGP from ClinVar PMID:25167861; 1 more
- MED14: IAGP from ClinVar PMID:25741868
- MED17: IAGP from ClinVar PMID:25741868
- MED19: IAGP from ClinVar PMID:25741868
- MED23: IAGP from ClinVar PMID:25741868
- MED27: IAGP from ClinVar; IAGP from ClinVar PMID:25741868
- MEF2C: EXP from CTD PMID:20412115; IAGP from ClinVar; IAGP from ClinVar PMID:19592390; 2 more
- MEIS2: IAGP from ClinVar PMID:25741868
- MET: IAGP from ClinVar PMID:25741868
- METAP1 (methionyl aminopeptidase 1): IAGP from ClinVar PMID:32764695
- METTL23: EXP from CTD PMID:24626631; IAGP from ClinVar; IAGP from ClinVar PMID:25741868
- MFSD2A (MFSD2 lysolipid transporter A, lysophospholipid): EXP from CTD PMID:26005865
- MFSD8 (major facilitator superfamily domain containing 8): IAGP from ClinVar PMID:25741868
- MGME1: IAGP from ClinVar PMID:25741868
- MID2: IAGP from ClinVar PMID:25741868
- MIR101-1 (microRNA 101-1): IAGP from ClinVar PMID:25741868
- MITF: IAGP from ClinVar PMID:10578055; IAGP from ClinVar PMID:10851256
- MKKS: IAGP from ClinVar PMID:12107442
- MKS1: IAGP from ClinVar PMID:16415886
- MMACHC: IAGP from ClinVar PMID:16311595; IAGP from ClinVar PMID:19370762
- MME: IAGP from ClinVar; IAGP from ClinVar PMID:25741868
- MOCS1: IAGP from ClinVar PMID:25741868
- MORC2: IAGP from ClinVar PMID:25741868
- MORC4: IAGP from ClinVar PMID:25741868
- MPDU1: IAGP from ClinVar PMID:25741868
- MPO: IAGP from ClinVar PMID:15108282
- MPZL2: IAGP from ClinVar PMID:25741868
- MRPS34: IAGP from ClinVar PMID:25741868
- MRTFB (myocardin related transcription factor B): IAGP from ClinVar; IAGP from ClinVar PMID:25741868; IAGP from ClinVar PMID:37013900
- MSL3: IAGP from ClinVar; IAGP from ClinVar PMID:25741868
- MT-CYB: IAGP from ClinVar PMID:10502593
- MTFMT: IAGP from ClinVar PMID:21907147; IAGP from ClinVar PMID:22499348
- MTHFR: IAGP from ClinVar PMID:25741868
- MTO1: IAGP from ClinVar PMID:22608499
- MTOR: IAGP from ClinVar; IAGP from ClinVar PMID:23636326; IAGP from ClinVar PMID:25741868
- MTR: IAGP from ClinVar PMID:12068375; IAGP from ClinVar PMID:17576681; IAGP from ClinVar PMID:25741868
- MYBPC3: IAGP from ClinVar PMID:15519027
- MYCBP2: IAGP from ClinVar PMID:25741868; IAGP from ClinVar PMID:36200388
- MYCN: IAGP from ClinVar; IAGP from ClinVar PMID:25741868
- MYH14: IAGP from ClinVar PMID:25741868
- MYH9: IAGP from ClinVar PMID:25741868
- MYO15A: IAGP from ClinVar PMID:17546645; IAGP from ClinVar PMID:25741868
- MYO18B: IAGP from ClinVar PMID:28492532
- MYO5A: IAGP from ClinVar; IAGP from ClinVar PMID:25741868
- MYO7A: IAGP from ClinVar PMID:25741868
- MYOZ2: IAGP from ClinVar PMID:21681106
- MYT1: IAGP from ClinVar PMID:25741868
- MYT1L: IAGP from ClinVar; IAGP from ClinVar PMID:23033978; IAGP from ClinVar PMID:25741868
- NAA10: IAGP from ClinVar PMID:24033266; IAGP from ClinVar PMID:24431331; IAGP from ClinVar PMID:25099252; 1 more
- NAA15: EXP from CTD PMID:28191889; IAGP from ClinVar; IAGP from ClinVar PMID:25741868; 1 more
- NAGLU (N-acetyl-alpha-glucosaminidase): EXP from CTD PMID:21937992; IAGP from ClinVar PMID:10094189; IAGP from ClinVar PMID:25741868
- NALCN: IAGP from ClinVar; IAGP from ClinVar PMID:25683120; IAGP from ClinVar PMID:25741868; 2 more
- NARS2: IAGP from ClinVar PMID:25807530
- NAV3: IAGP from ClinVar PMID:25741868
- NAXD: IAGP from ClinVar PMID:25741868
- NBAS: IAGP from ClinVar PMID:25741868
- NBEA: IAGP from ClinVar PMID:25741868
- NCAPD3 (non-SMC condensin II complex subunit D3): IAGP from ClinVar PMID:25741868
- NDE1: IAGP from ClinVar PMID:25741868
- NDST1: EXP from CTD PMID:21937992; IAGP from ClinVar PMID:25741868
- NDUFS6: IAGP from ClinVar PMID:25741868
- NDUFS7 (NADH:ubiquinone oxidoreductase core subunit S7): IAGP from ClinVar PMID:25741868
- NDUFV1: IAGP from ClinVar PMID:25741868
- NECAP1: IAGP from ClinVar PMID:25741868
- NEDD4L: IAGP from ClinVar PMID:25741868
- NEURL4: IAGP from ClinVar PMID:25741868
- NEXMIF: IAGP from ClinVar; IAGP from ClinVar PMID:23615299; IAGP from ClinVar PMID:25741868; 1 more
- NF1: EXP from CTD PMID:21236316; IAGP from ClinVar PMID:10677298; IAGP from ClinVar PMID:10712197; 4 more
- NFIA: IAGP from ClinVar; IAGP from ClinVar PMID:25741868
- NFIB: IAGP from ClinVar PMID:25741868
- NFIX: IAGP from ClinVar; IAGP from ClinVar PMID:20673863; IAGP from ClinVar PMID:25741868
- NGLY1: IAGP from ClinVar; IAGP from ClinVar PMID:24651605; IAGP from ClinVar PMID:25741868; 1 more
- NHEJ1: IAGP from ClinVar PMID:28492532
- NHS: IAGP from ClinVar; IAGP from ClinVar PMID:25741868
- NIPBL: IAGP from ClinVar; IAGP from ClinVar PMID:15146186; IAGP from ClinVar PMID:25741868
- NLGN3: IAGP from ClinVar; IAGP from ClinVar PMID:25167861; IAGP from ClinVar PMID:25741868
- NLGN4X: IAGP from ClinVar PMID:18189281; IAGP from ClinVar PMID:25741868; IAGP from ClinVar PMID:32564284
- NMNAT1: IAGP from ClinVar PMID:20301475; IAGP from ClinVar PMID:24940029; IAGP from ClinVar PMID:25741868
- NONO: IAGP from ClinVar PMID:25741868; IAGP PMID:26571461; IAGP PMID:36653413
- NOVA2: IAGP from ClinVar; IAGP from ClinVar PMID:25167861
- NPC1 (NPC intracellular cholesterol transporter 1): IAGP from ClinVar PMID:14970192
- NPR2: IAGP from ClinVar PMID:25741868
- NPRL3: IAGP from ClinVar PMID:25741868; IAGP from ClinVar PMID:28492532
- NPTN: IAGP from ClinVar PMID:25741868
- NR2F1: IAGP from ClinVar PMID:25741868
- NRXN1: EXP from CTD PMID:18057082; IAGP from ClinVar; IAGP from ClinVar PMID:21288692; 1 more
- NRXN2: IAGP from ClinVar; IAGP from ClinVar PMID:25741868
- NSD1 (nuclear receptor binding SET domain protein 1): EXP from CTD PMID:12807965; IAGP from ClinVar PMID:12464997; IAGP from ClinVar PMID:15452385; 1 more
- NSD2: IAGP from ClinVar PMID:25741868
- NSDHL: IAGP from ClinVar PMID:28492532
- NSUN2: IAGP from ClinVar; IAGP from ClinVar PMID:17576681; IAGP from ClinVar PMID:25741868
- NT5C2: IAGP from ClinVar PMID:24482476
- NTF4 (neurotrophin 4): EXP from CTD PMID:11357950
- NTRK1 (neurotrophic receptor tyrosine kinase 1): IAGP from ClinVar PMID:25741868
- NTRK2: IAGP from ClinVar PMID:25741868
- NUBPL: IAGP from ClinVar; IAGP from ClinVar PMID:20818383; IAGP from ClinVar PMID:23553477
- NUDT2: IAGP from ClinVar PMID:25741868
- NUS1 (NUS1 dehydrodolichyl diphosphate synthase subunit): IAGP from ClinVar; IAGP from ClinVar PMID:25741868
- NUSAP1 (nucleolar and spindle associated protein 1): IAGP from ClinVar PMID:25741868
- OCRL: IAGP from ClinVar PMID:21031565; IAGP from ClinVar PMID:25741868
- OFD1: IAGP from ClinVar PMID:25741868
- OGT: IAGP from ClinVar; IAGP from ClinVar PMID:12724313; IAGP from ClinVar PMID:25741868
- OPA1: IAGP from ClinVar; IAGP from ClinVar PMID:17722006; IAGP from ClinVar PMID:20157015
- OPHN1 (oligophrenin 1): IAGP from ClinVar; IAGP from ClinVar PMID:25741868
- OSBPL7: IAGP from ClinVar PMID:25741868
- OTC: IAGP from ClinVar PMID:25741868
- OTOG: IAGP from ClinVar PMID:10655058; IAGP from ClinVar PMID:25741868
- OTX2: IAGP from ClinVar; IAGP from ClinVar PMID:22715480
- P3H2: IAGP from ClinVar PMID:24172257
- P4HTM: IAGP from ClinVar PMID:25741868
- PABPC1: IAGP from ClinVar PMID:25741868
- PACS1: IAGP from ClinVar; IAGP from ClinVar PMID:25741868
- PACS2: IAGP from ClinVar; IAGP from ClinVar PMID:17576681; IAGP from ClinVar PMID:25741868; 1 more
- PAFAH1B1: IAGP from ClinVar; IAGP from ClinVar PMID:11115846; IAGP from ClinVar PMID:18414213; 1 more
- PAH: IAGP from ClinVar PMID:10479481; IAGP from ClinVar PMID:11486900; IAGP from ClinVar PMID:25741868; 1 more
- PAK3: IAGP from ClinVar; IAGP from ClinVar PMID:25741868
- PARP1: EXP from CTD PMID:21937992
- PAX3: IAGP from ClinVar PMID:18325909; IAGP from ClinVar PMID:25741868
- PAX6: EXP from CTD PMID:18322702; IAGP from ClinVar PMID:12634864
- PAX8: IAGP from ClinVar PMID:25741868
- PCDH19: IAGP from ClinVar PMID:25741868
- PCGF2: IAGP from ClinVar PMID:25533962
- PDGFRB: IAGP from ClinVar PMID:28492532
- PDHA1: IAGP from ClinVar PMID:20958858; IAGP from ClinVar PMID:21914562; IAGP from ClinVar PMID:25741868
- PDHX: EXP from CTD PMID:21937992
- PECR (peroxisomal trans-2-enoyl-CoA reductase): EXP from CTD PMID:21937992
- PEX5: IAGP from ClinVar PMID:26220973
- PEX6: EXP from CTD PMID:21937992; IAGP from ClinVar PMID:15542397
- PEX7: IAGP from ClinVar PMID:17576681
- PFAS: IAGP from ClinVar PMID:25741868
- PGAP1: IAGP from ClinVar; IAGP from ClinVar PMID:25741868
- PGAP3: IAGP from ClinVar PMID:25741868
- PHC1 (polyhomeotic homolog 1): IAGP from ClinVar; IAGP from ClinVar PMID:23418308
- PHF21A: IAGP from ClinVar PMID:25741868
- PHF3: IAGP from ClinVar PMID:25741868
- PHF6: IAGP from ClinVar; IAGP from ClinVar PMID:12415272; IAGP from ClinVar PMID:25741868
- PHF8: IAGP from ClinVar PMID:25167861; IAGP from ClinVar PMID:25741868
- PHIP: EXP from CTD PMID:28191889; IAGP from ClinVar; IAGP from ClinVar PMID:25741868
- PIDD1: IAGP from ClinVar; IAGP from ClinVar PMID:25741868
- PIEZO2: IAGP from ClinVar; IAGP from ClinVar PMID:25741868
- PIGA: IAGP from ClinVar PMID:25741868
- PIGN: IAGP from ClinVar PMID:28492532
- PIGO: IAGP from ClinVar PMID:25741868; IAGP from ClinVar PMID:28492532
- PIGT: IAGP from ClinVar PMID:24906948; IAGP from ClinVar PMID:25741868
- PIK3CA: IAGP from ClinVar PMID:15016963; IAGP from ClinVar PMID:17376864; IAGP from ClinVar PMID:22209294; 2 more

Identifier: DOID:1059
Synonyms: idiocy; intellectual deficiency; INTELLECTUAL DEVELOPMENTAL DISORDER; Intellectual Development Disorder; intellectual development disorders; Intellectual Disabilities
Parent terms: is a specific developmental disorder; is a Neurobehavioral Manifestations; is a Neurodevelopmental Disorders
Child terms with annotated genes: muscular dystrophy-dystroglycanopathy type B1 (6); Birk-Barel syndrome (2); AGAT deficiency (1); deafness-dystonia-optic neuronopathy syndrome (2); Kahrizi syndrome (1); temtamy preaxial brachydactyly syndrome (1); syndromic intellectual disability (125); non-syndromic intellectual disability (42); spastic ataxia (59); cerebellar ataxia, impaired intellectual development, and dysequilibrium syndrome (4); nonprogressive cerebellar ataxia with mental retardation (6); Baraitser-Winter syndrome (2); Warburg micro syndrome (4); Van Maldergem syndrome (3); MASA syndrome (3); Simpson-Golabi-Behmel syndrome type 1 (5); Ohdo syndrome (4); autosomal dominant intellectual developmental disorder (168); autosomal recessive intellectual developmental disorder (125); hypoparathyroidism-retardation-dysmorphism syndrome (1); microcephaly with or without chorioretinopathy, lymphedema, or mental retardation (1); chromosome 15q13.3 microdeletion syndrome (3); chromosome 15q24 deletion syndrome (1); chromosome 17q11.2 deletion syndrome (2); SATB2-associated syndrome (3); Feingold syndrome (1); EAST syndrome (1); Mowat-Wilson syndrome (1); Pitt-Hopkins syndrome (4); Ritscher-Schinzel syndrome 2 (2); dicarboxylic aminoaciduria (1); cerebral cavernous malformation 2 (1); cerebral cavernous malformation 3 (1); Brunner syndrome (1); cleft lip-palate-ectodermal dysplasia syndrome (1); developmental and epileptic encephalopathy 9 (3); hypotonia-cystinuria syndrome (4); ZTTK syndrome (1); congenital disorder of deglycosylation 2 (1); CASGID syndrome (1); proximal renal tubular acidosis-ocular anomaly syndrome (1); Seckel syndrome 4 (1); autosomal recessive cutis laxa type III (2); brachycephaly, trichomegaly, and developmental delay (1); Yoon-Bellen neurodevelopmental syndrome (1); Parkinson's disease 25 (1); Schinzel-Giedion syndrome (1); chromosome 16p11.2 deletion syndrome, 593-kb (1); intellectual disability and myopathy syndrome (1); Guillouet-Gordon syndrome (1); autosomal recessive spinocerebellar ataxia 12 (1); multiple congenital anomalies-hypotonia-seizures syndrome 3 (1); Marinesco-Sjogren syndrome (2); mandibulofacial dysostosis, Guion-Almeida type (1); congenital muscular dystrophy with cataracts and intellectual disability (1); megalencephalic leukoencephalopathy with subcortical cysts 2B (1); spondyloepimetaphyseal dysplasia, Genevieve-type (1); Kleefstra syndrome (14); alopecia-mental retardation syndrome (3); mosaic variegated aneuploidy syndrome (7)
